Organism: Rattus norvegicus
Source: miEAA, GO Annotations indirect mature

microRNAs (10):
rno-miR-376b-5p rno-let-7d-5p rno-miR-124-3p rno-miR-15b-5p rno-miR-134-5p rno-miR-1-3p rno-miR-34a-5p rno-miR-10b-5p rno-miR-16-5p rno-miR-206-3p

microRNA set: mitochondrial crista (GO:0030061)
